Disease: chromoblastomycosis
Species: Rattus norvegicus
Database: Rat Genome Database disease ontology annotations
Description: A subcutaneous mycosis that is a chronic subcutaneous fungal infection, which presents as nodular or verrucoid, ulcerated, or crusted skin lesions on exposed areas of skin caused by Fonsecaea pedrosoi, Fonsecaea compacta, Cladophialophora carrionii or Phialophora verrucosa. Histological examination reveals muriform cells (with perpendicular septations) or thick walled, dark-colored, rounded forms (copper pennies) that are characteristic of this infection.
Identifier: DOID:1562
Synonyms: chromoblastomycoses; chromomycoses; chromomycosis; dermatitis verrucosa; mossy foot disease
Parent terms: is a subcutaneous mycosis; is a dermatomycosis
Evidence codes: ISO sequence orthology

Genes annotated directly (1):
- Ifng (interferon gamma): treatment, ISO PMID:29481557
